Organism: Mus musculus
Source: miEAA, miRWalk GO mature

microRNAs (3):
mmu-miR-223-3p, mmu-miR-425-5p, mmu-miR-758-3p

microRNA set: GO0001642 group iii metabotropic glutamate receptor activity
